specific developmental disorder
Drosophila melanogaster, Alliance of Genome Resources disease annotations

A developmental disorder of mental health that categorizes specific learning disabilities and developmental disorders affecting coordination.

Identifier: DOID:0060038
Parent terms: is a developmental disorder of mental health
Child terms with annotated genes: fetal alcohol spectrum disorder (30); intellectual disability (736); communication disorder (66); stereotypic movement disorder (1); tic disorder (6); learning disability (10); Attention Deficit and Disruptive Behavior Disorders (40)
Further genes annotated only to more specific terms: 819

Associated genes (2):
- FoxP (Forkhead box P): implicated, CEA (P{RS5}FoxP<5-SZ-3955>) PMID:24964149; CEA (P{RS5}FoxP<5-SZ-3955>|Df(3R)ED5438) PMID:24964149; CEA (P{GD15847}unspecified) PMID:24964149
- Cph (Chronophage): implicated, CEA (P{UAS-Cph.U}unspecified) PMID:38763224; CEA (P{TRiP.HMS02019}unspecified) PMID:37926342; CEA (P{TRiP.HMS02019}unspecified) PMID:38763224; 2 more
